Organism: Drosophila melanogaster
Source: Alliance of Genome Resources disease annotations
Evidence codes: IEA electronic annotation

Associated genes (3):
- twi (twist): implicated via orthology, IEA based on TWIST1 (Hsa)
- btl (breathless): implicated via orthology, IEA based on FGFR2 (Hsa); IEA based on FGFR1 (Hsa), FGFR2 (Hsa), Fgfr2 (Mmu)
- htl (heartless): implicated via orthology, IEA based on FGFR1 (Hsa), FGFR2 (Hsa), Fgfr2 (Mmu); IEA based on FGFR2 (Hsa)

Further genes annotated to more specific terms (3):
ci, Megf8, Rab23

Disease: acrocephalosyndactylia
A synostosis that results in craniosynostosis and syndactyly.
Identifier: DOID:12960
Synonyms: Acrocephalosyndactyly (Apert); Acrocephalosyndactyly, Type 1; Acrocephaly, Skull Asymmetry, and Mild Syndactyly; ACS1; Apert Crouzon Disease; Apert Syndrome
Parent terms: is a syndactyly; is a synostosis; is a craniosynostosis
Child terms with annotated genes: Carpenter syndrome (2); Pfeiffer syndrome (2); Greig cephalopolysyndactyly syndrome (1); Saethre-Chotzen syndrome (3)
